# PMC10138191-pone.0284949.s002.docx-0-POU6F1 POU6F1

Organism: Homo sapiens
Source: Enrichr library Rummagene transcription factors
Set type: gene sets mined from supplementary tables of open-access papers
Resource: https://rummagene.com/

Genes (40):
SMAGP, MAX, ZFP36L1, HOXC4, KRT86, TLNRD1, MPG, KRT80, BRICD5, LTK, INF2, PSTPIP1, PLCB2, SMIM22, THOC6, NCKAP1L, ALPK3, ASB2, F10, WDR90, CIITA, LRCOL1, EPB42, SEPTIN12, TOMM20L,
SLC25A29, KDM2B, HNF1A, RAB11FIP3, PTX4, TYRO3, BICDL2, F7, FSD2, CEBPE, HCFC1R1, RHBDF1, P2RX7, CCDC88C, MTA1

Study: PMC10138191
